SNORD32A (Homo sapiens): relations recorded in curated interaction databases

SNORD32A interacts with RNA28S5 (IntAct) [PMID 27184079].